PMC2789488__F3
Homo sapiens, Harmonizome dataset PFOCR Pathway Figure Associations 2024

Schema of major signaling pathways involved in renal development (for space and clarity, not all factors in each pathway shown) (Pathway Figure Optical Character Recognition, )

Study: PMC2789488
Link: https://pfocr.wikipathways.org/figures/PMC2789488__F3.html
Set type: pathway
Association: protein-pathway associations extracted from figures in published literature
Measurement: association by literature curation

Genes (14):
- CTNNB1 (catenin beta 1)
- SMO (smoothened, frizzled class receptor)
- GLI1 (GLI family zinc finger 1)
- GRB2 (growth factor receptor bound protein 2)
- KCP (kielin cysteine rich BMP regulator)
- CCND1 (cyclin D1)
- NOTCH2 (notch receptor 2)
- GDNF (glial cell derived neurotrophic factor)
- GLI3 (GLI family zinc finger 3)
- RET (ret proto-oncogene)
- NOTCH4 (notch receptor 4)
- SHH (sonic hedgehog signaling molecule)
- NOTCH3 (notch receptor 3)
- NOTCH1 (notch receptor 1)
